Phenotype: sensitive to miconazole
Species: Schizosaccharomyces pombe
Database: PomBase single-locus phenotype annotations
Description: A phenotype observed in the vegetative growth phase of the life cycle in which cells show increased sensitivity to miconazole. Cells stop growing (and may die) at a concentration of miconazole that allows wild type cells to grow.
Identifier: FYPO:0003358
Synonyms: hypersensitive to miconazole; sensitive to miconazole during vegetative growth
Parent terms: is a increased sensitivity to chemical during vegetative growth

Genes whose perturbation gives this phenotype (44):
- apl3 (AP-2 adaptor complex subunit Alp3): apl3delta (deletion, cell growth assay) PMID:26749213
- bfr1 (plasma membrane brefeldin A efflux transporter Bfr1): bfr1delta (deletion, cell growth assay) PMID:21340088; bfr1delta (deletion, cell growth assay) PMID:33223513
- ccr1 (NADPH--hemoprotein reductase): ccr1delta (deletion, cell growth assay) PMID:32571823; ccr1-1 (amino_acid_mutation, Not assayed or wild type, cell growth assay) PMID:32571823
- chk1 (protein kinase Chk1): chk1+ (wild_type, Overexpression, cell growth assay) PMID:21340088
- cmr2 (AMP binding enzyme): cmr2+ (wild_type, Overexpression, cell growth assay) PMID:21340088
- csx1 (RNA-binding protein Csx1): csx1+ (wild_type, Overexpression, cell growth assay) PMID:21340088
- dmc1 (RecA family recombinase DMC1): dmc1+ (wild_type, Overexpression, cell growth assay) PMID:21340088
- dni1 (tetraspan protein, claudin Dni1): dni1delta (deletion, cell growth assay) PMID:24514900
- end4 (clathrin adaptor End4): end4delta (deletion, cell growth assay) PMID:26749213
- fft3 (protein Fft3): fft3+ (wild_type, Overexpression, cell growth assay) PMID:21340088
- gti1 (gluconate transmembrane transporter inducer Gti1): gti1+ (wild_type, Overexpression, cell growth assay) PMID:21340088
- its3 (1-phosphatidylinositol-4-phosphate 5-kinase): its3+ (wild_type, Overexpression, cell growth assay) PMID:21340088
- kap109 (karyopherin/importin beta family nuclear export signal receptor Kap109): kap109+ (wild_type, Overexpression, cell growth assay) PMID:21340088
- mde6 (muskelin): mde6+ (wild_type, Overexpression, cell growth assay) PMID:21340088
- mek1 (meiosis-specific serine/threonine protein kinase): mek1+ (wild_type, Overexpression, cell growth assay) PMID:21340088
- meu34 (ubiquitin-protein ligase E3 Meu34): meu34+ (wild_type, Overexpression, cell growth assay) PMID:21340088
- mik1 (M phase inhibitor protein kinase Mik1): mik1+ (wild_type, Overexpression, cell growth assay) PMID:21340088
- mug135 (protein mug135): tdk1+ (wild_type, Overexpression, cell growth assay) PMID:21340088
- mug184 (protein mug184): mug184+ (wild_type, Overexpression, cell growth assay) PMID:21340088
- mug24 (rrm type RNA-binding protein): mug24+ (wild_type, Overexpression, cell growth assay) PMID:21340088
- nup146 (nucleoporin, WD repeat Nup146): nup146+ (wild_type, Overexpression, cell growth assay) PMID:21340088
- pkl1 (kinesin-14 family minus-end directed microtubule motor Pkl1): pkl1+ (wild_type, Overexpression, cell growth assay) PMID:21340088
- pla1 (mRNA cleavage and polyadenylation specificity factor poly(A) polymerase Pla1): pla1+ (wild_type, Overexpression, cell growth assay) PMID:21340088
- ppc89 (protein Ppc89): ppc89+ (wild_type, Overexpression, cell growth assay) PMID:21340088
- prm1 (conjugation protein Prm1): prm1delta (deletion, cell growth assay) PMID:24514900
- puf1 (RNA-binding protein): puf1+ (wild_type, Overexpression, cell growth assay) PMID:21340088
- puf4 (RNA-binding protein): puf4+ (wild_type, Overexpression, cell growth assay) PMID:21340088
- pyp1 (protein tyrosine phosphatase Pyp1): pyp1delta (deletion, cell growth assay) PMID:26108447
- rga4 (Rho-type GTPase-activating protein Rga4): rga4+ (wild_type, Overexpression, cell growth assay) PMID:21340088
- rpl502 (60S ribosomal protein L5): rpl502delta (deletion, cell growth assay) PMID:33223513
- rum1 (CDK inhibitor Rum1): rum1+ (wild_type, Overexpression, cell growth assay) PMID:21340088
- sgo2 (shugoshin Sgo2): sgo2+ (wild_type, Overexpression, cell growth assay) PMID:21340088
- spg1 (GTPase Spg1): spg1+ (wild_type, Overexpression, cell growth assay) PMID:21340088
- spo5 (meiotic RNA-binding protein 1): spo5+ (wild_type, Overexpression, cell growth assay) PMID:21340088
- SPOM_SPBC17A3.05C (J domain-containing protein): SPBC17A3.05c+ (wild_type, Overexpression, cell growth assay) PMID:21340088
- SPOM_SPBPB7E8.02 (PSP1 family protein): SPBPB7E8.02+ (wild_type, Overexpression, cell growth assay) PMID:21340088
- spt20 (SAGA complex subunit Spt20): spt20delta (deletion, cell growth assay) PMID:33223513
- spt7 (SAGA complex bromodomain subunit Spt7): spt7delta (deletion, cell growth assay) PMID:33223513
- srs2 (UvrD subfamily ATP-dependent DNA helicase): srs2+ (wild_type, Overexpression, cell growth assay) PMID:21340088
- tea4 (tip elongation aberrant protein Tea4): tea4+ (wild_type, Overexpression, cell growth assay) PMID:21340088
- tim44 (TIM23 translocase complex subunit Tim44): tim44+ (wild_type, Overexpression, cell growth assay) PMID:21340088
- wee1 (protein kinase Wee1): wee1+ (wild_type, Overexpression, cell growth assay) PMID:21340088
- win1 (MAP kinase kinase kinase Win1): win1+ (wild_type, Overexpression, cell growth assay) PMID:21340088
- wis1 (mitogen-activated protein kinase kinase Wis1): wis1+ (wild_type, Overexpression, cell growth assay) PMID:21340088
